# retrocochlear disease

Organism: Homo sapiens
Source: Harmonizome dataset DISEASES Text-mining Gene-Disease Association Evidence Scores
Set type: disease
Association: gene-disease associations from automated text-mining of biomedical literature
Measurement: association by text-mining

Genes (23):
- BET1 (Bet1 golgi vesicular membrane trafficking protein)
- MCAT (malonyl-CoA-acyl carrier protein transacylase)
- FBXW2 (F-box and WD repeat domain containing 2)
- FEV (FEV transcription factor, ETS family member)
- KCNJ13 (potassium inwardly rectifying channel subfamily J member 13)
- HPN (hepsin)
- IFT122 (intraflagellar transport 122)
- BCS1L (BCS1 ubiquinol-cytochrome c reductase complex chaperone)
- NTRK1 (neurotrophic receptor tyrosine kinase 1)
- NDUFS7 (NADH:ubiquinone oxidoreductase core subunit S7)
- HRH1 (histamine receptor H1)
- TES (testin LIM domain protein)
- KMT2A (lysine methyltransferase 2A)
- CYGB (cytoglobin)
- DLL1 (delta like canonical Notch ligand 1)
- HTR3A (5-hydroxytryptamine receptor 3A)
- PER1 (period circadian regulator 1)
- LCK (LCK proto-oncogene, Src family tyrosine kinase)
- GDNF (glial cell derived neurotrophic factor)
- CD38 (CD38 molecule)
- CD40 (CD40 molecule)
- CD19 (CD19 molecule)
- CD68 (CD68 molecule)
